Organism: Homo sapiens
Source: Rat Genome Database disease ontology annotations
Evidence codes: IAGP association of genotype and phenotype

Genes annotated directly (2):
- TSC2 (TSC complex subunit 2): IAGP from ClinVar PMID:25741868
- COQ4 (coenzyme Q4): IAGP from ClinVar; IAGP from OMIM; IAGP from ClinVar PMID:16199547; 5 more

Disease: primary coenzyme Q10 deficiency 7
A primary coenzyme Q10 deficiency that has material basis in an autosomal recessive mutation of the COQ4 gene on chromosome 9q34.11.
Identifier: DOID:0070244
Synonyms: COQ10D7; COQ4-related neonatal encephalomyopathy; neonatal encephalomyopathy-cardiomyopathy-respiratory distress syndrome
Parent terms: is a coenzyme Q10 deficiency disease
